Organism: Homo sapiens
Source: Probes & Drugs

Targets (22):
- ALDH1A1 (aldehyde dehydrogenase 1 family member A1): biochemical pActivity 4.6
- SCNN1A (sodium channel epithelial 1 subunit alpha): biochemical pActivity 6.4
- CYP2D6 (cytochrome P450 family 2 subfamily D member 6 (gene/pseudogene)): biochemical pActivity 4.5
- HPGD (15-hydroxyprostaglandin dehydrogenase): biochemical pActivity 4.55
- HIF1A (hypoxia inducible factor 1 subunit alpha): biochemical pActivity 5.6
- NPC1 (NPC intracellular cholesterol transporter 1): biochemical pActivity 5.69
- CHRM1 (cholinergic receptor muscarinic 1): biochemical pActivity 4.97
- CYP3A4 (cytochrome P450 family 3 subfamily A member 4): biochemical pActivity 4.4
- LEF: biochemical pActivity 5.1
- KDM4E (lysine demethylase 4E): biochemical pActivity 4.6
- STAT6 (signal transducer and activator of transcription 6): biochemical pActivity 4.95
- SMN1 (survival of motor neuron 1, telomeric): biochemical pActivity 4.82
- HSD17B10 (hydroxysteroid 17-beta dehydrogenase 10): biochemical pActivity 4.65
- PMP22 (peripheral myelin protein 22): biochemical pActivity 4.47
- LMNA (lamin A/C): biochemical pActivity 6.35
- NFO: biochemical pActivity 5.85
- RAB9A (RAB9A, member RAS oncogene family): biochemical pActivity 5.69
- CYP1A2 (cytochrome P450 family 1 subfamily A member 2): biochemical pActivity 4.9
- NFKB1 (nuclear factor kappa B subunit 1): biochemical pActivity 5.1
- GMNN (geminin DNA replication inhibitor): biochemical pActivity 4.85
- THPO (thrombopoietin): biochemical pActivity 5.6
- PKD2L1 (polycystin 2 like 1, transient receptor potential cation channel): blocker

Compound: PHENAMIL
